Organism: Homo sapiens
Source: Harmonizome dataset HMDB Metabolites of Enzymes
Set type: metabolite
Association: protein-metabolite associations by manual literature curation
Measurement: association by literature curation

Genes (34):
APOA1, APOA4, APOA5, APOB, APOC3, APOE, CD36, CEL, CES1, CETP, CPT1A, CPT1B, CPT2, DGAT1, DGAT2, LIPA, LIPC, LIPE, LIPF, LIPG, LPL, MGLL, MOGAT1, MOGAT2, MOGAT3,
MTTP, P4HB, PLB1, PNLIP, PNLIPRP1, PNLIPRP2, PNPLA3, PNPLA4, SLC27A1

Gene list: TG(20:1(11Z)/20:4(5Z,8Z,11Z,14Z)/18:2(9Z,12Z))
Link: http://www.hmdb.ca/metabolites/HMDB50665
